Organism: Schizosaccharomyces pombe
Source: PomBase single-locus phenotype annotations (part 3 of 3)

Genes whose perturbation gives this phenotype, continued:
- rgp1: rgp1delta (deletion, cell growth assay) PMID:37787768
- srb11: srb11delta (deletion, cell growth assay) PMID:37787768
- ptc2: ptc2delta (deletion, cell growth assay) PMID:37787768
- ies6: ies6delta (deletion, cell growth assay) PMID:37787768
- pik3: pik3delta (deletion, cell growth assay) PMID:37787768
- dhx29: dhx29delta (deletion, cell growth assay) PMID:37787768
- pib2: pib2delta (deletion, cell growth assay) PMID:34984977; pib2delta (deletion, cell growth assay) PMID:37787768
- gpd1: gpd1delta (deletion, cell viability assay) PMID:34984977
- SPOM_SPBC25B2.10: cru1delta (deletion, cell growth assay) PMID:37787768
- rpl2401: rpl2401delta (deletion, cell growth assay) PMID:37787768
- hrr1: hrr1delta (deletion, cell growth assay) PMID:37787768
- rpl1201: rpl1201delta (deletion, cell growth assay) PMID:37787768
- SPOM_SPAC11D3.06: SPAC11D3.06delta (deletion, cell growth assay) PMID:37787768
- ddb1: ddb1delta (deletion, cell growth assay) PMID:37787768
- pmk1: pmk1delta (deletion, cell growth assay) PMID:18003976
- any2: any2delta (deletion, cell growth assay) PMID:37787768
- dsk2: dsk2delta (deletion, cell growth assay) PMID:37787768
- sec6102: ssh1delta (deletion, cell growth assay) PMID:37787768
- coq11: coq11delta (deletion, cell growth assay) PMID:37787768
- sst2: sst2delta (deletion, cell growth assay) PMID:37787768
- sib2: sib2delta (deletion, cell growth assay) PMID:37787768
- wis1: wis1delta (deletion, cell growth assay) PMID:37787768
- hpz2: hpz2delta (deletion, cell growth assay) PMID:37787768
- fmd1: fmd1delta (deletion, cell growth assay) PMID:37787768
- nto1: nto1delta (deletion, cell growth assay) PMID:37787768
- rpl2301: rpl2301delta (deletion, cell growth assay) PMID:37787768
- SPOM_SPAC1952.06C: SPAC1952.06cdelta (deletion, cell growth assay) PMID:37787768
- SPOM_SPAC823.09C: SPAC823.09cdelta (deletion, cell growth assay) PMID:37787768
- ctu1: ctu1delta (deletion, cell growth assay) PMID:37787768
- rpl1002: rpl1002delta (deletion, cell growth assay) PMID:37787768
- erp5: erp5delta (deletion, cell growth assay) PMID:37787768
- kha1: kha1delta (deletion, cell growth assay) PMID:37787768
- SPOM_SPAC4H3.03C: SPAC4H3.03cdelta (deletion, cell growth assay) PMID:37787768
- chp1: chp1delta (deletion, cell growth assay) PMID:37787768
- dcd1: dcd1delta (deletion, cell growth assay) PMID:37787768
- pus7: pus7delta (deletion, cell growth assay) PMID:37787768
- ngg1: ngg1delta (deletion, cell growth assay) PMID:37787768
- uvi15: uvi15delta (deletion, cell growth assay) PMID:37787768
- sft1: sft1delta (deletion, cell growth assay) PMID:37787768
- vps10: vps10delta (deletion, cell growth assay) PMID:37787768
- gar2: gar2delta (deletion, cell growth assay) PMID:37787768
- ppr3: ppr3delta (deletion, cell growth assay) PMID:37787768
- nbr1: nbr1delta (deletion, cell growth assay) PMID:34984977
- SPOM_SPBC15C4.04C: SPBC15C4.04cdelta (deletion, cell growth assay) PMID:37787768
- SPOM_SPAC8F11.08C: SPAC8F11.08cdelta (deletion, cell growth assay) PMID:37787768
- ura2 (dihydroorotase Ura2): ura2delta (deletion, cell growth assay) PMID:37787768
- arp6: arp6delta (deletion, cell growth assay) PMID:37787768
- wis4: wis4delta (deletion, cell growth assay) PMID:37787768
- fft1: fft1delta (deletion, cell growth assay) PMID:37787768
- rad31: rad31delta (deletion, cell growth assay) PMID:37787768
- SPOM_SPBP23A10.17: SPBP23A10.17delta (deletion, cell growth assay) PMID:37787768
- abz2: abz2delta (deletion, cell growth assay) PMID:37787768
- eme1: eme1delta (deletion, cell growth assay) PMID:37787768
- mde4: mde4delta (deletion, cell growth assay) PMID:37787768
- SPOM_SPAC4H3.01: SPAC4H3.01delta (deletion, cell growth assay) PMID:37787768
- rpl1902: rpl1902delta (deletion, cell growth assay) PMID:37787768
- sec71: sec71delta (deletion, cell growth assay) PMID:37787768
- arp8: arp8delta (deletion, cell growth assay) PMID:37787768
- acp2: acp2delta (deletion, cell growth assay) PMID:37787768
- maa1: maa1delta (deletion, cell growth assay) PMID:37787768
- fbh1: fbh1delta (deletion, cell growth assay) PMID:37787768
- erf2: erf2delta (deletion, cell growth assay) PMID:37787768
- pvg2: pvg2delta (deletion, cell growth assay) PMID:37787768
- bub1: bub1delta (deletion, cell growth assay) PMID:37787768
- clg1: clg1delta (deletion, cell growth assay) PMID:37787768
- zta1: zta1delta (deletion, cell growth assay) PMID:37787768
- csn2: csn2delta (deletion, cell growth assay) PMID:37787768
- dph3: dph3delta (deletion, cell growth assay) PMID:37787768
- vps29: vps29delta (deletion, cell growth assay) PMID:37787768
- SPOM_SPAC1F7.10: SPAC1F7.10delta (deletion, cell growth assay) PMID:37787768
- imp2: imp2delta (deletion, cell growth assay) PMID:37787768
- oca8: oca8delta (deletion, cell growth assay) PMID:37787768
- SPOM_SPAPB18E9.04C: SPAPB18E9.04cdelta (deletion, cell growth assay) PMID:37787768
- bst1: bst1delta (deletion, cell growth assay) PMID:37787768
- cdt2: cdt2delta (deletion, cell growth assay) PMID:37787768
- rpl1801: rpl1801delta (deletion, cell growth assay) PMID:37787768
- alg6 (glucosyltransferase Alg6): alg6delta (deletion, cell growth assay) PMID:37787768
- ckk2: ckk2delta (deletion, cell growth assay) PMID:37787768
- SPOM_SPAC13C5.04: SPAC13C5.04delta (deletion, cell growth assay) PMID:37787768
- uba42: uba42delta (deletion, cell growth assay) PMID:37787768
- rps2801: rps2801delta (deletion, cell growth assay) PMID:37787768
- pro2: pro2delta (deletion, cell growth assay) PMID:37787768
- csm1: csm1delta (deletion, cell growth assay) PMID:37787768
- amt3: amt3delta (deletion, cell growth assay) PMID:37787768
- mug161: mug161delta (deletion, cell growth assay) PMID:34984977
- pfd4: pfd4delta (deletion, cell growth assay) PMID:37787768
- mkh1: mkh1delta (deletion, cell growth assay) PMID:37787768
- elp5: elp5delta (deletion, cell growth assay) PMID:37787768
- trm9 (tRNA (uridine) methyltransferase trm9): trm9delta (deletion, cell growth assay) PMID:37787768
- dri1: dri1delta (deletion, cell growth assay) PMID:34984977; dri1delta (deletion, cell growth assay) PMID:37787768
- SPOM_SPAC6G10.10C (uncharacterized protein): SPAC6G10.10cdelta (deletion, cell viability assay) PMID:34984977
- SPOM_SPCC737.07C: SPCC737.07cdelta (deletion, cell growth assay) PMID:37787768
- zym1: zym1delta (deletion, cell growth assay) PMID:37787768
- elp3: elp3delta (deletion, cell growth assay) PMID:37787768
- agn1: agn1delta (deletion, cell growth assay) PMID:37787768
- nup61: nup61delta (deletion, cell growth assay) PMID:37787768
- ilv1: ilv1delta (deletion, cell growth assay) PMID:37787768
- dsc3: dsc3delta (deletion, cell growth assay) PMID:37787768
- mce1: mce1delta (deletion, cell growth assay) PMID:37787768
- efr3: efr3delta (deletion, cell growth assay) PMID:37787768
- atp3: atp3delta (deletion, cell growth assay) PMID:37787768
- sus1: sus1delta (deletion, cell growth assay) PMID:37787768
- isp6: isp6delta (deletion, cell growth assay) PMID:37787768
- are2: are2delta (deletion, cell growth assay) PMID:37787768
- man1: man1delta (deletion, cell growth assay) PMID:37787768
- ade3: ade3delta (deletion, cell growth assay) PMID:37787768
- rcm1 (rRNA methyltransferase): rcm1delta (deletion, cell growth assay) PMID:37787768
- SPOM_SPCC757.05C: dug2delta (deletion, cell growth assay) PMID:37787768
- dsk1: dsk1delta (deletion, cell growth assay) PMID:37787768
- SPOM_SPCC24B10.18: SPCC24B10.18delta (deletion, cell growth assay) PMID:37787768
- SPOM_SPBC18E5.08 (N-acetyltransferase): SPBC18E5.08delta (deletion, cell growth assay) PMID:37787768
- nem1 (Nem1-Spo7 phosphatase complex catalytic subunit Nem1): nem1delta (deletion, cell growth assay) PMID:37787768
- rex4: rex4delta (deletion, cell growth assay) PMID:37787768
- mag2: mag2delta (deletion, cell growth assay) PMID:37787768
- rex2: rex2delta (deletion, cell growth assay) PMID:37787768
- ade5 (phosphoribosylglycinamide formyltransferase): ade5delta (deletion, cell growth assay) PMID:37787768
- pex5: pex5delta (deletion, cell growth assay) PMID:37787768
- rad57: rad57delta (deletion, cell growth assay) PMID:37787768
- gon7: gon7delta (deletion, cell growth assay) PMID:37787768
- SPOM_SPAC29B12.14C: SPAC29B12.14cdelta (deletion, cell growth assay) PMID:37787768
- trm82 (tRNA (guanine-N7-)-methyltransferase subunit Trm82): trm82delta (deletion, cell growth assay) PMID:37787768
- SPOM_SPBP8B7.32 (uncharacterized protein): SPBP8B7.32delta (deletion, cell growth assay) PMID:37787768
- pre9 (proteasome core particle subunit alpha 3): pre9delta (deletion, cell growth assay) PMID:37787768
- SPOM_SPAC1399.01C: SPAC1399.01cdelta (deletion, cell growth assay) PMID:37787768
- pex1: pex1delta (deletion, cell growth assay) PMID:37787768
- wis2: wis2delta (deletion, cell growth assay) PMID:37787768
- wdr44: wdr44delta (deletion, cell growth assay) PMID:37787768
- spn4: spn4delta (deletion, cell growth assay) PMID:37787768
- spn7: spn7delta (deletion, cell growth assay) PMID:37787768
- etr1: etr1delta (deletion, cell growth assay) PMID:37787768
- rad25: rad25delta (deletion, cell growth assay) PMID:37787768
- pfd6: pfd6delta (deletion, cell growth assay) PMID:37787768
- hse1: hse1delta (deletion, cell growth assay) PMID:37787768
- atp20: atp20delta (deletion, cell growth assay) PMID:37787768
- oga1: oga1delta (deletion, cell growth assay) PMID:37787768
- ftm1: ftm1delta (deletion, cell growth assay) PMID:37787768
- pro1: pro1delta (deletion, cell growth assay) PMID:37787768
- pnk1: pnk1delta (deletion, cell growth assay) PMID:22748672
- img2: img2delta (deletion, cell growth assay) PMID:37787768
- aru1: aru1delta (deletion, cell growth assay) PMID:37787768
- SPOM_SPAC7D4.08: SPAC7D4.08delta (deletion, cell growth assay) PMID:37787768
- SPOM_SPAC1F8.08: SPAC1F8.08delta (deletion, cell growth assay) PMID:37787768
- rps2602: rps2602delta (deletion, cell growth assay) PMID:37787768
- ypt7: ypt7delta (deletion, cell growth assay) PMID:37787768
- sib3: sib3delta (deletion, cell growth assay) PMID:37787768
- SPOM_SPCC794.15: SPCC794.15delta (deletion, cell growth assay) PMID:37787768
- gpx1: gpx1delta (deletion, cell growth assay) PMID:37787768
- sea3: sea3delta (deletion, cell growth assay) PMID:37787768
- zrt1: zrt1delta (deletion, cell growth assay) PMID:37787768
- rav1: rav1delta (deletion, cell growth assay) PMID:37787768
- idh1: idh1delta (deletion, cell growth assay) PMID:37787768
- tim15: zim17delta (deletion, cell growth assay) PMID:37787768
- bud23 (S-adenosylmethionine-dependent methyltransferase): bud23delta (deletion, cell growth assay) PMID:37787768
- SPOM_SPCC622.14: SPCC622.14delta (deletion, cell growth assay) PMID:37787768
- SPOM_SPCC825.01: SPCC825.01delta (deletion, cell growth assay) PMID:37787768
- leu2: leu2delta (deletion, cell growth assay) PMID:37787768
- ppk8: ppk8delta (deletion, cell growth assay) PMID:37787768
- ivn1: ivn1delta (deletion, cell growth assay) PMID:37787768
- emc7: emc7delta (deletion, cell growth assay) PMID:37787768
- ccp1: ccp1delta (deletion, cell growth assay) PMID:37787768
- rav2: rav2delta (deletion, cell growth assay) PMID:37787768
- zhf1: zhf1delta (deletion, cell growth assay) PMID:37787768
- new20: new20delta (deletion, cell growth assay) PMID:37787768
- mug24: mug24delta (deletion, cell growth assay) PMID:37787768
- aim22: aim22delta (deletion, cell growth assay) PMID:37787768
- dnf2 (phospholipid-transporting ATPase): dnf2delta (deletion, cell growth assay) PMID:37787768
- SPOM_SPCC1183.02: SPCC1183.02delta (deletion, cell growth assay) PMID:37787768
- pho842: pho842delta (deletion, cell growth assay) PMID:37787768
- ldb1 (LIM domain binding protein): ldb1delta (deletion, cell growth assay) PMID:37787768
- air1: air1delta (deletion, cell growth assay) PMID:37787768
- swd22: swd22delta (deletion, cell growth assay) PMID:37787768
- SPOM_SPAC18B11.11: SPAC18B11.11delta (deletion, cell growth assay) PMID:37787768
- sxa1: sxa1delta (deletion, cell growth assay) PMID:37787768
- ubx3: ubx3delta (deletion, cell growth assay) PMID:37787768
- loz1: loz1delta (deletion, cell growth assay) PMID:37787768
- tdh1: tdh1delta (deletion, cell growth assay) PMID:37787768
- ish1: ish1delta (deletion, cell growth assay) PMID:34984977
- cwf19: cwf19delta (deletion, cell growth assay) PMID:37787768
- spf38 (U5 snRNP complex subunit Spf38): spf38delta (deletion, cell growth assay) PMID:37787768
- eno101: eno101delta (deletion, cell growth assay) PMID:37787768
- rsa3: rsa3delta (deletion, cell growth assay) PMID:37787768
- hus5: hus5delta (deletion, cell growth assay) PMID:37787768
- tam6: dmo2delta (deletion, cell growth assay) PMID:37787768
- nus1: nus1delta (deletion, cell growth assay) PMID:37787768
- alg12 (dolichyl-P-Man:Man(7)GlcNAc(2)-PP-dolichyl-alpha-1,6-mannosyltransferase): alg12delta (deletion, cell growth assay) PMID:37787768
- cox4: cox4delta (deletion, cell growth assay) PMID:37787768
- gid2: gid2delta (deletion, cell growth assay) PMID:37787768
- nup131: nup131delta (deletion, cell growth assay) PMID:37787768
- alg8 (dolichyl glucosyltransferase Alg8): alg8delta (deletion, cell growth assay) PMID:37787768
- tas3: tas3delta (deletion, cell growth assay) PMID:37787768
- SPOM_SPAC1093.07: SPAC1093.07delta (deletion, cell growth assay) PMID:37787768
- SPOM_SPAC56E4.03: SPAC56E4.03delta (deletion, cell growth assay) PMID:37787768
- rps1101: rps1101delta (deletion, cell growth assay) PMID:37787768
- pab1: pab1delta (deletion, cell growth assay) PMID:37787768
- dis2: dis2delta (deletion, cell growth assay) PMID:37787768
- arx1: arx1delta (deletion, cell growth assay) PMID:37787768
- cox17: cox17delta (deletion, cell growth assay) PMID:37787768
- win1: win1delta (deletion, cell growth assay) PMID:37787768
- SPOM_SPAC20G8.02 (DDHD family phospholipase): SPAC20G8.02delta (deletion, cell growth assay) PMID:37787768
- moc3: moc3delta (deletion, cell growth assay) PMID:37787768
- tef103: tef103delta (deletion, cell growth assay) PMID:37787768
- ubp16: ubp16delta (deletion, cell growth assay) PMID:37787768
- vps45: vps45delta (deletion, cell growth assay) PMID:37787768
- wsp1: wsp1delta (deletion, cell growth assay) PMID:37787768
- cbp1: cbp1delta (deletion, cell growth assay) PMID:37787768
- ptc4 (mitochondrial serine/threonine protein phosphatase PP2C catalytic subunit Ptc4): ptc4delta (deletion, cell growth assay) PMID:37787768
- SPOM_SPCC553.12C: SPCC553.12cdelta (deletion, cell growth assay) PMID:37787768
- caa1: caa1delta (deletion, cell growth assay) PMID:37787768
- lvs1: lvs1delta (deletion, cell growth assay) PMID:37787768
- pck1: pck1delta (deletion, cell growth assay) PMID:37787768
- sdh1: sdh1delta (deletion, cell viability assay) PMID:34984977
- bud20: bud20delta (deletion, cell growth assay) PMID:37787768
- pvg3: pvg3delta (deletion, cell growth assay) PMID:37787768
- kex1 (serine carboxypeptidase): kex1delta (deletion, cell growth assay) PMID:37787768
- lys1: lys1delta (deletion, cell growth assay) PMID:37787768
- gpa2: gpa2delta (deletion, cell growth assay) PMID:37787768
- exo1: exo1delta (deletion, cell growth assay) PMID:37787768
- SPOM_SPAC29A4.02C: SPAC29A4.02cdelta (deletion, cell growth assay) PMID:37787768
- pdk1: pdk1delta (deletion, cell growth assay) PMID:37787768
- map3: map3delta (deletion, cell growth assay) PMID:37787768
- SPOM_SPNCRNA.189: SPNCRNA.189delta (deletion, cell viability assay) PMID:34984977
- cul4: cul4delta (deletion, cell growth assay) PMID:37787768
- kap111: kap111delta (deletion, cell growth assay) PMID:37787768
- ask1: ask1delta (deletion, cell growth assay) PMID:37787768
- puf4: puf4delta (deletion, cell growth assay) PMID:37787768
- sds23: sds23delta (deletion, cell viability assay) PMID:34984977
- mug35: mug35delta (deletion, cell growth assay) PMID:37787768
- SPOM_SPNCRNA.137 (ncRNA): SPNCRNA.137+ (wild_type, Overexpression, cell growth assay) PMID:34984977
- spc34: spc34delta (deletion, cell growth assay) PMID:37787768
- php5: php5delta (deletion, cell growth assay) PMID:34984977; php5delta (deletion, cell growth assay) PMID:37787768
- pan1: pan1delta (deletion, cell growth assay) PMID:37787768
- sde2: sde2delta (deletion, cell growth assay) PMID:37787768
- coa3: coa3delta (deletion, cell growth assay) PMID:37787768
- xlf1: xlf1+ (wild_type, Overexpression, cell growth assay) PMID:25533340
- myo51: myo51delta (deletion, cell growth assay) PMID:37787768
- pdc201 (pyruvate decarboxylase): pdc201delta (deletion, cell viability assay) PMID:34984977
- atp17: atp17delta (deletion, cell growth assay) PMID:37787768
- SPOM_SPBP22H7.04: mrx15delta (deletion, cell growth assay) PMID:37787768
- gyp3 (GTPase-activating protein Gyp3): gyp3delta (deletion, cell viability assay) PMID:34984977
- mug153: mug153delta (deletion, cell growth assay) PMID:37787768
- cox19: cox19delta (deletion, cell growth assay) PMID:37787768
- SPOM_SPBC887.02: SPBC887.02delta (deletion, cell growth assay) PMID:37787768
- vps66: vps66delta (deletion, cell growth assay) PMID:37787768
- atf1: atf1delta (deletion, cell growth assay) PMID:37787768
- apm4: apm4delta (deletion, cell growth assay) PMID:37787768
- ubi1: ubi1delta (deletion, cell growth assay) PMID:37787768
- rex1: rex1delta (deletion, cell growth assay) PMID:37787768
- rpl4301: rpl4301delta (deletion, cell growth assay) PMID:37787768
- ubp14: ubp14delta (deletion, cell growth assay) PMID:37787768
- git3: git3delta (deletion, cell growth assay) PMID:37787768
- mex67 (nucleoporin Mex67): mex67delta (deletion, cell growth assay) PMID:37787768
- whi5: whi5delta (deletion, cell growth assay) PMID:37787768
- SPOM_SPAC6F6.11C: SPAC6F6.11cdelta (deletion, cell growth assay) PMID:37787768
- mrpl50: mrpl50delta (deletion, cell growth assay) PMID:37787768
- lsc2: lsc2delta (deletion, cell growth assay) PMID:37787768
- SPOM_SPBC1604.16C: SPBC1604.16cdelta (deletion, cell growth assay) PMID:37787768
- nop16: nop16delta (deletion, cell growth assay) PMID:37787768
- leu5 (coenzyme A transporter): leu5delta (deletion, cell growth assay) PMID:37787768
- pub1: pub1delta (deletion, cell growth assay) PMID:37787768
- nup124: nup124delta (deletion, cell growth assay) PMID:37787768
- azr1: azr1delta (deletion, cell growth assay) PMID:37787768
- his1: his1delta (deletion, cell growth assay) PMID:37787768
- pyp1: pyp1delta (deletion, cell viability assay) PMID:34984977
- atp25: atp25delta (deletion, cell growth assay) PMID:37787768
- str3: str3delta (deletion, cell growth assay) PMID:37787768
- amt2: amt2delta (deletion, cell growth assay) PMID:37787768
- dbr1 (RNA lariat debranching enzyme Dbr1): dbr1delta (deletion, cell growth assay) PMID:37787768
- SPOM_SPACUNK4.15: SPACUNK4.15delta (deletion, cell growth assay) PMID:37787768
- psg2: psg2delta (deletion, cell growth assay) PMID:37787768
- vac7: vac7delta (deletion, cell growth assay) PMID:37787768
- ent3: ent3delta (deletion, cell growth assay) PMID:37787768
- glm2: glm2delta (deletion, cell growth assay) PMID:37787768
- tco1: tco1delta (deletion, cell growth assay) PMID:37787768
- mtd1: mtd1delta (deletion, cell growth assay) PMID:37787768
- SPOM_SPAP27G11.14C: SPAP27G11.14cdelta (deletion, cell growth assay) PMID:37787768
- dad3 (DASH complex subunit Dad3): dad3delta (deletion, cell growth assay) PMID:37787768
- vps68: vps68delta (deletion, cell growth assay) PMID:37787768
- vas2: vas2delta (deletion, cell growth assay) PMID:37787768
- elp2: elp2delta (deletion, cell growth assay) PMID:37787768
- SPOM_SPAC7D4.13C: SPAC7D4.13cdelta (deletion, cell growth assay) PMID:37787768
- sec72: sec72delta (deletion, cell growth assay) PMID:37787768
- ams1: ams1delta (deletion, cell growth assay) PMID:37787768
- gcn5: gcn5delta (deletion, cell growth assay) PMID:37787768
- hpt1 (xanthine phosphoribosyltransferase): hpt1delta (deletion, cell growth assay) PMID:37787768
- mus7: mus7delta (deletion, cell growth assay) PMID:37787768
- pet117: pet117delta (deletion, cell growth assay) PMID:37787768
- SPOM_SPAC8C9.04: SPAC8C9.04delta (deletion, cell growth assay) PMID:37787768
- res2: res2delta (deletion, cell growth assay) PMID:37787768
- sal3: sal3delta (deletion, cell growth assay) PMID:37787768
- dsc1: dsc1delta (deletion, cell growth assay) PMID:37787768
- SPOM_SPBC21B10.08C: SPBC21B10.08cdelta (deletion, cell growth assay) PMID:37787768
- sep1 (DNA-binding forkhead transcription factor Sep1): sep1delta (deletion, cell growth assay) PMID:37787768
- yps1 (yapsin Yps1): yps1delta (deletion, cell growth assay) PMID:37787768
- nmt1: nmt1delta (deletion, cell growth assay) PMID:37787768
- ssn6: ssn6delta (deletion, cell growth assay) PMID:37787768
- pfl4: pfl4delta (deletion, cell growth assay) PMID:37787768
- mrpl1 (mitochondrial 54S ribosomal protein uL1m): mrpl1delta (deletion, cell growth assay) PMID:37787768
- hst4: hst4delta (deletion, cell growth assay) PMID:37787768
- med18: med18delta (deletion, cell growth assay) PMID:37787768
- gst3: gst3delta (deletion, cell growth assay) PMID:12063243
- ppk26: pan302delta (deletion, cell growth assay) PMID:37787768
- swt1: swt1delta (deletion, cell growth assay) PMID:37787768
- fin1 (NIMA-like serine/threonine protein kinase Fin1): fin1delta (deletion, cell growth assay) PMID:37787768
- ctu2: ctu2delta (deletion, cell growth assay) PMID:37787768
- SPOM_SPBC8D2.11: SPBC8D2.11delta (deletion, cell growth assay) PMID:37787768
- SPOM_SPNCRNA.989: SPNCRNA.989delta (deletion, cell viability assay) PMID:34984977
- kri1: kri1delta (deletion, cell growth assay) PMID:37787768
- cit1: cit1delta (deletion, cell growth assay) PMID:37787768
- mtl16: mtl16delta (deletion, cell growth assay) PMID:37787768
- ogm4: ogm4delta (deletion, cell growth assay) PMID:37787768
- cwf14: cwf14delta (deletion, cell growth assay) PMID:37787768
- mcs4: mcs4delta (deletion, cell growth assay) PMID:37787768
- pfl8: pfl8delta (deletion, cell viability assay) PMID:34984977
- ade8: ade8delta (deletion, cell growth assay) PMID:37787768
- SPOM_SPNCRNA.808: SPNCRNA.808((-7)-150) (partial_nucleotide_deletion, Overexpression, cell growth assay) PMID:34984977
- SPOM_SPAC2H10.01: SPAC2H10.01delta (deletion, cell growth assay) PMID:37787768
- SPOM_SPAC4H3.06: rss1delta (deletion, cell growth assay) PMID:37787768
- rpp101: rpp101delta (deletion, cell growth assay) PMID:37787768
- gmh2: gmh2delta (deletion, cell growth assay) PMID:37787768
- nhm1: nhm1delta (deletion, cell growth assay) PMID:37787768
- mrx21 (coenzyme A/ diphosphate transporter): mrx21delta (deletion, cell growth assay) PMID:37787768
- usp102: usp102delta (deletion, cell growth assay) PMID:37787768
- kti12: kti12delta (deletion, cell growth assay) PMID:37787768
- apn2: apn2delta (deletion, cell growth assay) PMID:37787768
- cyb502: cyb502delta (deletion, cell growth assay) PMID:37787768
- dli1: dli1delta (deletion, cell growth assay) PMID:37787768
- fzr2: fzr2delta (deletion, cell growth assay) PMID:37787768
- opy1: opy1delta (deletion, cell growth assay) PMID:37787768
- ppk6: ppk6delta (deletion, cell growth assay) PMID:37787768
- wbp4: wbp4delta (deletion, cell growth assay) PMID:37787768
- deg1: deg1delta (deletion, cell growth assay) PMID:37787768
- fmd2: fmd2delta (deletion, cell growth assay) PMID:37787768
- met11: met11delta (deletion, cell growth assay) PMID:37787768
- mid2: mid2delta (deletion, cell growth assay) PMID:37787768
- rpl1601: rpl1601delta (deletion, cell growth assay) PMID:37787768

Phenotype: sensitive to tert-butyl hydroperoxide
A phenotype observed in the vegetative growth phase of the life cycle in which cells show increased sensitivity to tert-butyl hydroperoxide (TBHP or t-BOOH). Cells stop growing (and may die) at a concentration of tert-butyl hydroperoxide that allows wild type cells to grow.
Identifier: FYPO:0000797
Synonyms: hypersensitive to tert-butyl hydroperoxide; sensitive to 2-methyl-prop-2-yl-hydroperoxide; sensitive to t-BOOH; sensitive to TBHP; sensitive to tert-butyl hydroperoxide during vegetative growth
Parent terms: is a increased sensitivity to chemical during vegetative growth
